Structure: l-LNv neuron
Species: Drosophila melanogaster
Database: Alliance of Genome Resources curated wild-type expression
Description: Neuron of the period-expressing LNv cluster of the adult brain, with a large cell body and generally located more dorsally than the s-LNv neurons (Helfrich-Forster, 1998). There are four of these cells per hemisphere, all of which express Pdf (Helfrich-Forster et al., 2007). These neurons send dendrites through the posterior optic commissure to the contralateral optic lobe, where a few short fibers terminate in the accessory medulla, but most arborize extensively in the medulla itself (Helfrich-Forster, 2005; Helfrich-Forster et al., 2007). These arborizations in the medulla are associated with varicosities. These cells also project to the ipsilateral (adjacent) accessory medulla and its ventral extension, where they arborize extensively.
Identifier: FBbt:00003763
Synonyms: l-LNv; l-vLN; large LNv; large pigment-dispersing hormone-immunoreactive neuron close to medulla; lLNv
Parent terms: is a LN Pdf neuron; is a LNv neuron

Genes expressed here (32):
- cwo (clockwork orange): (adult stage, in situ reporter) PMID:18375860; (larval stage, in situ reporter) PMID:18375860
- Atx2 (Ataxin-2): (adult stage, immunohistochemistry) PMID:23687048
- TfAP-2 (Transcription factor AP-2): (adult stage, immunohistochemistry) PMID:27829368
- Rh7 (Rhodopsin 7): (adult stage, immunohistochemistry) PMID:28489826
- Hr51 (Hormone receptor 51): (adult stage, immunohistochemistry) PMID:22658597
- vri (vrille): (adult stage, RNA in situ) PMID:11239435; (adult stage, immunohistochemistry) PMID:23010658
- tim (timeless): (adult stage, immunohistochemistry) PMID:17307880; (adult stage, in situ reporter) PMID:10842219; 4 more
- NPF (neuropeptide F): (adult stage, in situ reporter) PMID:21826659; (adult stage, immunohistochemistry) PMID:21826659
- crc (cryptocephal): (adult stage, in situ reporter) PMID:20011537
- Pdfr (Pigment-dispersing factor receptor): (adult stage, in situ reporter) PMID:20394051; (adult stage, in situ reporter) PMID:19621061; 1 more
- nmo (nemo): (adult stage, in situ reporter) PMID:21514156
- Shaw (Shaker cognate w): (adult stage, immunohistochemistry) PMID:18509535
- CG1275 (uncharacterized protein): (adult stage, microarray) PMID:21885285
- CCHa1-R (CCHamide-1 receptor): (adult stage, in situ reporter) PMID:30246807
- Phm (Peptidylglycine-alpha-hydroxylating monooxygenase): (adult stage, microarray) PMID:21885285
- slgA (sluggish A): (adult stage, in situ reporter) PMID:28331058; (adult stage, immunohistochemistry) PMID:28331058
- CG13248 (uncharacterized protein): (adult stage, microarray) PMID:21885285
- Nlg4 (Neuroligin 4): (adult stage, immunohistochemistry) PMID:24068821
- mael (maelstrom): (adult stage, microarray) PMID:21885285
- Pdf (Pigment-dispersing factor): (adult stage, in situ reporter) PMID:31856635; (adult stage, immunohistochemistry) PMID:16510731; 19 more
- dsx (doublesex): (adult stage, in situ reporter) PMID:31856635
- Rdl (Resistant to dieldrin): (adult stage, immunohistochemistry) PMID:19038223; (adult stage, immunohistochemistry) PMID:19230663
- l(2)Mai179: (adult stage, in situ reporter) PMID:20011537
- Tdc2 (Tyrosine decarboxylase 2): (adult stage, immunohistochemistry) PMID:24348200
- cry (cryptochrome): (adult stage, RNA in situ) PMID:18399544; (adult stage, in situ reporter) PMID:18399544; 4 more
- Clk (Clock): (adult stage, in situ reporter) PMID:19755581; (adult stage, in situ reporter) PMID:31856635; 1 more
- Wdr82 (WD repeat domain 82): (adult stage, microarray) PMID:21885285
- dimm (dimmed): (adult stage, in situ reporter) PMID:20011537
- CG7785 (uncharacterized protein): (adult stage, microarray) PMID:21885285
- per (period): (adult stage, immunohistochemistry) PMID:17307880; (adult stage, immunohistochemistry) PMID:16510731; 7 more
- Slob (Slowpoke binding protein): (adult stage, immunohistochemistry) PMID:16339006
- FMRFa (FMRFamide): (adult stage, in situ reporter) PMID:16856134
